# alpha-beta T cell differentiation

Organism: Homo sapiens
Source: miEAA, miRPathDB GO Biological process mature

microRNAs (22):
- hsa-miR-101-3p
- hsa-miR-1179
- hsa-miR-1181
- hsa-miR-125a-5p
- hsa-miR-130a-3p
- hsa-miR-133b
- hsa-miR-148a-3p
- hsa-miR-153-3p
- hsa-miR-200a-3p
- hsa-miR-200c-3p
- hsa-miR-21-5p
- hsa-miR-218-5p
- hsa-miR-22-3p
- hsa-miR-223-3p
- hsa-miR-29b-3p
- hsa-miR-33b-5p
- hsa-miR-34a-5p
- hsa-miR-34b-5p
- hsa-miR-34c-5p
- hsa-miR-451a
- hsa-miR-595
- hsa-miR-9-5p
